peptidyl-dipeptidase activity
Escherichia coli K-12, Gene Ontology annotations

Catalysis of the release of C-terminal dipeptides from a polypeptide chain.

Identifier: GO:0008241
Parent terms: is a exopeptidase activity
Aspect: molecular function
Evidence codes: IEA electronic annotation

Genes annotated directly (1):
- dcp (peptidyl-dipeptidase Dcp): enables, IEA
